GO term: ribokinase activity
Species: Pseudomonas aeruginosa PAO1
Database: Gene Ontology annotations
Description: Catalysis of the reaction: ATP + D-ribose = ADP + D-ribose 5-phosphate.
Identifier: GO:0004747
Parent terms: is a phosphotransferase activity, alcohol group as acceptor; is a carbohydrate kinase activity
Aspect: molecular function
Evidence codes: IBA biological aspect of ancestor; IEA electronic annotation

Genes annotated directly (1):
- rbsK (ribokinase): enables, IEA; IBA
